PMC2810142__F9
Homo sapiens, Harmonizome dataset PFOCR Pathway Figure Associations 2023

Network diagram of Sp1-interacting proteins (Pathway Figure Optical Character Recognition, )

Study: PMC2810142
Link: https://pfocr.wikipathways.org/figures/PMC2810142__F9.html
Set type: pathway

Genes (8):
SKP2, RB1, RAD51, CDK4, E2F1, STAT3, BRCA2, SP1
